Gene set: epididymis
Species: Homo sapiens
Database: Harmonizome dataset TISSUES Text-mining Tissue Protein Expression Evidence Scores
Description: A system of ductules emerging posteriorly from the testis that holds sperm during maturation and that forms a tangled mass before uniting into a single coiled duct which is continuous with the vas deferens. (BRENDA Tissue and Enzyme Source Ontology, BTO_0000408)
Set type: tissue
Association: protein-tissue associations from automated text-mining of biomedical literature
Measurement: association by text-mining

Genes (802):
WFDC2, INS, LEP, SHBG, LPL, CRISP1, MSH6, AR, LIPE, UCP1, SPAG11B, ACR, GPX5, PPARG, SPAM1, ADAM2, GPX4, EPPIN, FASN, ADGRG2, NPC2, GPX1, DEFB126, ADAM7, BSPH1,
CST8, ACP3, RETN, LDHC, SPAG11A, DHRS2, CAT, SOD2, CD52, LCN12, SORD, ALB, ESR1, SREBF1, UCP2, G6PD, ACLY, CFTR, ESR2, CES5A, PLIN1, SPAG9, DNAH8, AQP9, INSR,
GNRH1, PNPLA2, DCXR, CST4, CSN1S1, HSD3B1, AQP7, CLU, UCP3, RNASE10, TEDDM1, IZUMO1, ADCY10, ALPL, ALPP, ALPG, LYZL4, GSR, PPARA, GSTA4, GSTA3, GSTA2, LCN8, GSTA1, VCL,
GLB1, CATSPER1, IRS1, SCD, HEXD, ACE, CRISP2, SPINK2, SEMG1, CLDN10, LCN9, GCG, LCN10, ADRB3, GHRL, INSL3, CPT1A, SPEF2, RNASE9, LYZL6, GUSB, CA2, WFDC8, ADAM18, CFD,
ZPBP, AZGP1, HK1, TNP2, TES, GOT2, NPY, ADGRE1, DEFB106A, WFDC10A, WFDC11, TNF, ADA, CCL2, ELSPBP1, AKT1, FABP4, LEPR, PTGDS, PKLR, MDH2, GLIPR1L1, DEFB129, ATP6V1E2, TXNDC2,
PFKM, DEFB118, MAN2B2, CST11, LALBA, ODF1, PRM2, DECR1, SLC9A3, PRM1, ROS1, CRAT, RBP1, SPINT3, TEX101, TYSND1, HSD17B6, NME8, MDH1, ADRA1A, PKM, HSPA9, FLACC1, TSSK2, GAPDHS,
SPINK8, TF, TPST2, PCDHA3, POMC, BMP8A, ETV4, IGF1, SPACA3, SPAG4, ATP6V1G1, PPP1R7, RNASEH2A, AQP8, IDH2, PRSS45P, UBB, PRDM16, NT5E, SLC5A10, RDH14, ZAN, CD36, LCN6, AGT,
ADCY2, GAPDH, ATP6V1G3, LGR4, ATP6V1B1, SPZ1, CALM3, CALM2, CALM1, ATP11A, NDUFB6, GOPC, IRS2, IL6, INPP5B, SPINT4, CRISP3, KLK3, ATIC, LTF, LYZL2, SRY, MFGE8, PDE3B, DGAT2,
HPGDS, ARAF, MARCHF10, GPX3, TXLNG, PNPLA3, PSG2, LRP2, SLPI, ADAM28, APOE, DBT, SPEF1, PRL, ZP3, CLDN8, STAR, LAMC3, INHBB, HEXB, FGF21, ENO4, ACTG1, CNTROB, DGAT1,
FUT1, SCARB2, PELI2, LBX2, HOOK1, PEBP1, RBP4, PCSK4, TSPO, AGRP, CTSD, AKAP3, REPIN1, TEKT3, ATRN, ACOX1, COX4I1, AKR1B1, NIN, UBC, AKAP4, FABP9, SCARB1, PNLIP, RPS27A,
FSHR, CD68, SPATA3, PLA2G1B, TMEM190, HSD11B1, ADCY4, ACTB, NWD1, PSAP, ADIPOR2, SIRT1, TSKS, MDFIC, ADAM32, GK, NR6A1, SEMG2, TPST1, MNX1, TGFA, ASB17, UQCRC2, DEFB106B, ACACA,
TRAM1, MIF, SPINK13, CS, CHKB, RXFP2, LDHA, STK11, LYZL1, MGAM, IDO1, PGR, ADCY3, CST3, GNPAT, UBE2D2, PNPLA5, G6PC1, CLDN11, GOT1, SULT1E1, CLDN7, ACSF2, KCND1, BDH1,
PPARGC1A, KCNK17, C4BPA, SLC27A1, TPI1, TLR4, CMTM6, DEFB114, AADAC, TRIM25, PRDX6, SRD5A2, TXN, CLEC18C, MANBA, BDH2, SELENBP1, MUC20, TNP1, AFP, NR3C1, SOCS3, PC, FTL, RNASE1,
LDHAL6A, DCHS2, CD79A, CMTM7, MC4R, FTH1, LPO, CLDN1, PATE2, ADIPOR1, ATP6V0A4, ATP6V0A1, INHA, ENPP3, ATP2B4, SPARC, HSD17B1P1, CREM, PROM2, ATP6V1E1, NR2C1, WNT10B, OCLN, ADCY7, TXNDC9,
ATP6V1C2, ADCY8, SLC25A19, CMTM4, SLC2A4, GHSR, BAX, NAMPT, LDHAL6B, ALDH6A1, CSAD, CSNK2B, ODF2, CEL, RET, ADIG, PPP1R11, PLA2G2F, CSTL1, ADRA1D, MFN2, SERPINE1, HCAR1, AZU1, GPAM,
SERPINB6, OXTR, DDX3Y, MTREX, ADCY5, TTR, DPP4, KCNK5, STAT3, LDHB, SLC37A2, SCGB1A1, CMTM8, SLC46A2, FAT2, SPAG5, DNTT, MSLN, GSTM5, AGTR2, STK31, ADCY1, RAPGEF5, SPACA1, ADCY9,
GIP, TBX15, PYGB, BMP8B, MGLL, PYGL, HEXA, FUT2, PIWIL1, PYGM, MORC1, CAPN11, INHBA, SPP1, CREB3L4, CAPZA3, TP53, KNG1, H1-9P, SREBF2, CASP3, TGFB1, CALCA, INSIG1, ADAD1,
SPATA18, CUZD1, ATP6V0D1, PPM1B, PENK, DRP2, NRF1, TXNDC8, ENPP1, POLK, PHTF1, PKIA, YBX2, SPON2, LAMB1, ADRA1B, ITM2C, DNAJB13, EDN1, FADS2, CELSR3, PCLO, NXF3, CTSA, M6PR,
AQP2, CDH2, IDH3B, YBX1, TALDO1, CLEC18A, LPIN2, CNR1, ESPN, FOXJ3, HOXC9, CMTM2, FN1, DBH, LGALS3, MIXL1, ACHE, CPT2, PLA2G3, ME3, DLAT, ABCA13, EDDM3B, RTCB, AQP1,
PSMB2, TRIP12, NDUFAB1, BPI, H6PD, ITM2B, KLK15, HCAR2, PYY, HSPA4, ADCYAP1, FST, ZNRF3, IMMT, WFDC12, HIF1A, SLC12A4, PTGES, ACSS2, TMEM26, ADCY6, DPP7, SLC26A6, PPP1CC, DNAJC10,
GSN, MAPDA, HYAL3, ANGPTL2, DLK1, ATP6V1B2, GCK, SRSF10, FOLH1, SOX30, DRC4, PAX2, SPATA19, AHR, CYS1, ISYNA1, IL4I1, VEGFA, SRI, MAN2A2, MGAT4C, CLDN2, APOA1, RAPGEF6, CD9,
GJA1, PRSS21, RALY, PRLR, CLK3, ABCG1, SLC4A4, TCP11, NOS3, CKB, FOXA2, TJP1, TRPV6, CISD2, RXFP1, ABCA7, TSSK4, C1QTNF3, DEGS2, PCNA, SIN3B, MNS1, TRARG1, GH1, CALCRL,
TEKT1, GTF2A1L, HCRTR1, REN, VHL, CCT8, CMTM3, HMGCR, FOXI1, CATSPER2, MEIG1, ACOT2, DNAJB6, ZFY, PKDREJ, IPO4, LCMT2, MCM8, FOXA3, SHMT1, FAAH, CYP17A1, GSK3A, UBE2Q2, ENPP2,
CDYL, CA3, ME2, RARA, SKIC2, ADD1, ANGPTL4, ZYX, NEK3, ERP29, NPC1, SLC26A3, AQP3, HSPA1B, STYX, SCGB2A1, CSTF2T, ADAM21, ANGPTL6, LPA, DSPP, NPAS4, APOL2, INPP5A, STRA8,
ME1, CD46, COX4I2, UAP1, ADAMTSL3, CA14, COASY, ENPEP, GYS1, P2RX1, VEZT, ATP6V1C1, H1-7, SOX9, TMOD4, B4GALT6, ATP6V1A, AK1, CMTM5, UBE2H, AMH, AKR1A1, CYP19A1, BSCL2, CSNK2A2,
ATP1A4, BCLAF1, STS, PRKAR2B, CIDEC, LAP3, OR1J2, UBA1, LDLR, KLK6, LMF1, TFPI, RAMP2, ERV3-1, GPI, CCNY, TRH, ATP6V0D2, PTGER4, TAF7L, CYP1A1, TMC8, MDFI, PSMA6, ARSA,
NLN, HYAL4, TAF7, PSME4, PIK3R1, CABYR, MC2R, CRP, PARM1, PTPN6, RHCG, NOX5, ATP8A1, CA4, SLC1A7, RHBG, BFSP2, UCHL3, SCD5, DHRS9, CYP2R1, CTBP2, CDH13, PGAM2, CDH1,
TOP2B, PGAM1, BPGM, KRT17, GPR162, CEBPB, ENTPD2, CUBN, BDKRB1, BDKRB2, RSPH1, SLC1A1, MGAT1, MGAT5, CD1E, STRAP, UBE2D3, P2RX4, SLCO4C1, CST6, FGL1, CLCN3, KCND3, VAMP4, KCND2,
SLC6A20, PSMB9, PSMB8, CRIP1, AKR7A2, SLC13A3, ERG, DEFB104B, KYAT1, HSPA2, DDT, PSMB5, LMAN1, SIX2, PSMB1, ARSH, MIP, H1-3, POLH, HMX2, PRNP, ALOX15, LGALS3BP, FUCA1, AGA,
AQP5, HIP1, GAMT, GATA1, SLC12A7, FURIN, NR3C2, CKM, CTSL, BMPR1A, MAP1B, PRDX4, SCTR, EZR, CTSH, SLC34A2, IFI30, NUPR1, GPER1, SLC12A6, ACRV1, RHCE, FLOT2, RGN, CYBA,
ADAM15, PROM1, FGL2, COPS5, LRP8, KLRC3, PPP1R14A, ATP6AP1, PRDX5, LHCGR, PSMB10, SERPINB8, KLF5, SRRM1, RHD, PI3, SP3, HSP90B1, IL17C, NCOA2, CYP24A1, DEFB1, PAPSS1, GSTP1, TPH1,
PGK1, FKBP1A, P2RX2, PAF1, BSG, GART, P2RX3, ABCA1, TSC2, PLTP, VCP, SH3BP5, H2AC19, H2AC18, GP2, FADS1, CLPS, SEM1, CPB1, CTSK, BBOX1, SUCLG2, FCGRT, FRS2, KCNK9,
SLC16A1, FOXA1
